Set: Lymphangiectasis MP:0004038
Species: Mus musculus
Database: Enrichr library MGI Mammalian Phenotype Level 4 2024
Set type: genes associated with a phenotype
Resource: http://www.informatics.jax.org/

Genes (11):
- Antxr2 (anthrax toxin receptor 2)
- Foxc2 (forkhead box C2)
- Gdf2 (growth differentiation factor 2)
- Heg1 (heart development protein with EGF-like domains 1)
- Elk3 (ETS transcription factor ELK3)
- Tbx1 (T-box 1)
- Lpar4 (lysophosphatidic acid receptor 4)
- Lyve1 (lymphatic vessel endothelial hyaluronan receptor 1)
- Pdpn (podoplanin)
- Ptger4 (prostaglandin E receptor 4 (subtype EP4))
- Ube3b (ubiquitin protein ligase E3B)
